Matriglycan biosynthesis on DAG1
Rattus norvegicus, Reactome, Enrichment Map gene sets

Identifier: R-RNO-9939291.1
Note: members projected from human orthologs

Genes (11):
Fkrp, Chst10, Pomgnt1, Dag1, Rxylt1, Fktn, Slc35a1, Slc35a4, Large2, Crppa, Large1
